microRNA set: Adrb2
Species: Rattus norvegicus
Database: miEAA, miRTarBase mature

microRNAs (1):
- rno-miR-30e-5p
